cytosolic small ribosomal subunit
Homo sapiens, Gene Ontology annotations

The small subunit of a ribosome located in the cytosol.

Identifier: GO:0022627
Parent terms: is a small ribosomal subunit; part of cytosolic ribosome
Aspect: cellular component
Evidence codes: HDA high-throughput direct assay; IBA biological aspect of ancestor; IDA direct assay; IEA electronic annotation; NAS non-traceable author statement; TAS traceable author statement

Genes annotated directly (38):
- RPS7 (ribosomal protein S7): part of, HDA PMID:15883184; NAS PMID:25901680; NAS PMID:8522193; IDA PMID:8706699; 2 more
- RPS18 (ribosomal protein S18): part of, HDA PMID:15883184; NAS PMID:25901680; IDA PMID:8706699; IEA
- RPS15A (ribosomal protein S15a): part of, HDA PMID:15883184; NAS PMID:25901680; IDA PMID:8706699; IBA; 1 more
- RPS27 (ribosomal protein S27): part of, HDA PMID:15883184; IDA PMID:8706699; IBA
- RPS25 (ribosomal protein S25): part of, HDA PMID:15883184; NAS PMID:25901680; IDA PMID:8706699; IBA; 1 more
- RPS26 (ribosomal protein S26): part of, HDA PMID:15883184; IDA PMID:23636399; NAS PMID:25901680; IDA PMID:8706699; 1 more
- RPSA (ribosomal protein SA): part of, NAS PMID:25901680; IDA PMID:8706699; IBA; IEA
- RPS3 (ribosomal protein S3): part of, HDA PMID:15883184; NAS PMID:25901680; IDA PMID:8706699; IBA; 1 more
- RPS21 (ribosomal protein S21): part of, HDA PMID:15883184; NAS PMID:25901680; IDA PMID:25957688; NAS PMID:8332502; 3 more
- DDX3X (DEAD-box helicase 3 X-linked): colocalizes with, IDA PMID:18596238
- RPS9 (ribosomal protein S9): part of, HDA PMID:15883184; NAS PMID:25901680; IDA PMID:8706699; IBA; 1 more
- RPS12 (ribosomal protein S12): part of, HDA PMID:15883184; NAS PMID:1861993; NAS PMID:25901680; IDA PMID:8706699; 1 more
- RPS4Y1 (ribosomal protein S4 Y-linked 1): part of, TAS PMID:2124517; NAS PMID:8358435; IBA
- RPS28 (ribosomal protein S28): part of, HDA PMID:15883184; IDA PMID:23636399; NAS PMID:25901680; IDA PMID:8706699; 2 more
- FAU (FAU ubiquitin like and ribosomal protein S30 fusion): part of, HDA PMID:15883184; NAS PMID:25901680; IDA PMID:8706699; IEA
- RPS13 (ribosomal protein S13): part of, HDA PMID:15883184; NAS PMID:25901680; IDA PMID:8706699; IBA; 1 more
- RPS27A (ribosomal protein S27a): part of, HDA PMID:15883184; NAS PMID:25901680; IDA PMID:32129764; IDA PMID:8706699
- RPS11 (ribosomal protein S11): part of, HDA PMID:15883184; NAS PMID:25901680; IDA PMID:8706699; IBA; 1 more
- RPS8 (ribosomal protein S8): part of, HDA PMID:15883184; NAS PMID:25901680; TAS PMID:8432552; IDA PMID:8706699; 2 more
- RPS4X (ribosomal protein S4 X-linked): part of, NAS PMID:2124517; NAS PMID:8358435; IDA PMID:8706699; IBA; 1 more
- RPS10 (ribosomal protein S10): part of, HDA PMID:15883184; NAS PMID:25901680; IDA PMID:8706699; IBA; 1 more
- RPS23 (ribosomal protein S23): part of, HDA PMID:15883184; NAS PMID:25901680; IDA PMID:25957688; IDA PMID:8706699; 2 more
- LARP4 (La ribonucleoprotein 4): colocalizes with, IDA PMID:21098120
- RPS14 (ribosomal protein S14): part of, HDA PMID:15883184; NAS PMID:25901680; IDA PMID:8706699; IDA PMID:9152021; 2 more
- RPS16 (ribosomal protein S16): part of, HDA PMID:15883184; NAS PMID:2016298; NAS PMID:25901680; IDA PMID:8706699; 2 more
- RPS6 (ribosomal protein S6): part of, NAS PMID:1301164; HDA PMID:15883184; NAS PMID:25901680; IDA PMID:8706699
- DHX29 (DExH-box helicase 29): part of, IDA PMID:20018725
- RPS29 (ribosomal protein S29): part of, HDA PMID:15883184; IDA PMID:23636399; NAS PMID:25901680; IDA PMID:8706699; 1 more
- RPS5 (ribosomal protein S5): part of, HDA PMID:15883184; NAS PMID:25901680; IDA PMID:8706699; IBA; 1 more
- RPS2 (ribosomal protein S2): part of, HDA PMID:15883184; NAS PMID:25901680; IDA PMID:8706699; IBA
- RPSA2 (ribosomal protein SA 2): part of, IBA; IEA
- RPS20 (ribosomal protein S20): part of, HDA PMID:15883184; NAS PMID:25901680; IDA PMID:8706699; IBA
- RPS17 (ribosomal protein S17): part of, HDA PMID:15883184; NAS PMID:25901680; IDA PMID:8706699; IBA; 1 more
- RACK1 (receptor for activated C kinase 1): part of, NAS PMID:25901680
- RPS24 (ribosomal protein S24): part of, HDA PMID:15883184; NAS PMID:25901680; IDA PMID:8706699; IBA
- RPS19 (ribosomal protein S19): part of, HDA PMID:15883184; NAS PMID:25901680; IDA PMID:8706699; IBA
- RPS15 (ribosomal protein S15): part of, HDA PMID:15883184; NAS PMID:25901680; IDA PMID:8706699; IBA; 1 more
- RPS3A (ribosomal protein S3A): part of, HDA PMID:15883184; NAS PMID:25901680; IDA PMID:8706699; IEA

Genes annotated directly: part of, IBA (4):
RPS27L, RPS26P11, RPS10P5, RPS4Y2
